Disease: childhood astrocytic tumor
Species: Rattus norvegicus
Database: Rat Genome Database disease ontology annotations
Identifier: DOID:3079
Synonyms: juvenile astrocytoma; pediatric astrocytoma
Parent terms: is a malignant astrocytoma
Evidence codes: ISO sequence orthology

Genes annotated directly (1):
- Rtel1 (regulator of telomere elongation helicase 1): ameliorates, ISO PMID:26014354 | susceptibility, ISO PMID:26014354
